# Endothelial cells, Blood

Organism: Homo sapiens
Source: singleCellBase
Tissue: Blood

Markers, PMID 31907413 (2):
CAV1 CLDN5

Markers, PMID 31907413 (2):
CAV1, CLDN5

Markers, PMID 32640183 (11):
- GATA4 (GATA binding protein 4)
- CLEC1B (C-type lectin domain family 1 member B)
- STAB1 (stabilin 1)
- STAB2 (stabilin 2)
- LYVE1 (lymphatic vessel endothelial hyaluronan receptor 1)
- CD14 (CD14 molecule)
- CD36 (CD36 molecule (CD36 blood group))
- FCGR2B (Fc gamma receptor IIb)
- ICAM1 (intercellular adhesion molecule 1)
- MRC1 (mannose receptor C-type 1)
- F8 (coagulation factor VIII)

Markers, PMID 32846125 (3):
- CD34 (CD34 molecule)
- ENTPD1 (ectonucleoside triphosphate diphosphohydrolase 1)
- PECAM1 (platelet and endothelial cell adhesion molecule 1)

Markers, PMID 32938662 (1):
CDH5

Markers, PMID 32938662 (9):
- CXCL8 (C-X-C motif chemokine ligand 8)
- JUN (Jun proto-oncogene, AP-1 transcription factor subunit)
- ADAMTS1 (ADAM metallopeptidase with thrombospondin type 1 motif 1)
- FOSL1 (FOS like 1, AP-1 transcription factor subunit)
- ANGPTL4 (angiopoietin like 4)
- ADAMTS9 (ADAM metallopeptidase with thrombospondin type 1 motif 9)
- AKAP12 (A-kinase anchoring protein 12)
- SPRY2 (sprouty RTK signaling antagonist 2)
- ATF3 (activating transcription factor 3)

Markers, PMID 33178051 (4):
- CD34 (CD34 molecule)
- CDH5 (cadherin 5)
- KDR (kinase insert domain receptor)
- PECAM1 (platelet and endothelial cell adhesion molecule 1)

Markers, PMID 33178051 (6):
CD34, CDH5, KDR, PDPN, PECAM1, PROX1

Subtypes: Liver sinusoidal endothelial cells (LSECs); Endothelial progenitor; Lymphatic EC
Papers: Multipotent RAG1+ progenitors emerge directly from haemogenic endothelium in Human pluripotent stem cell-derived haematopoietic organoids | Generation of Functional Liver Sinusoidal Endothelial cellss from Human Pluripotent Stem-Cell- Derived Venous Angioblasts | Single-Cell Transcriptome Profiling Reveals beta Cell Maturation in Stem Cell-Derived Islets after Transplantation | 3D curvature-instructed endothelial flow response and tissue vascularization | Flow-Induced Transcriptomic Remodeling of Endothelial cellss Derived From Human Induced Pluripotent Stem Cells
